Gene set: KIN3
Organism: Saccharomyces cerevisiae
Source: YeastEnrichr library PPI Hubs BioGRID 2018
Set type: interaction partners of the named gene

Genes (102):
- ADR1 (DNA-binding transcription factor ADR1)
- AME1 (Ame1p)
- APJ1 (Apj1p)
- ARR1 (Arr1p)
- ASC1 (40S ribosomal protein RACK1 ASC1)
- ATG1 (serine/threonine protein kinase ATG1)
- ATG14 (Atg14p)
- ATG34 (Atg34p)
- BDF1 (chromatin-binding protein BDF1)
- BUL2 (ubiquitin-ubiquitin ligase BUL2)
- CCM1 (Ccm1p)
- CCR4 (CCR4-NOT core exoribonuclease subunit CCR4)
- CDC27 (anaphase promoting complex subunit CDC27)
- CDC3 (septin CDC3)
- CHM7 (phosphatidic acid-binding protein CHM7)
- CIK1 (Cik1p)
- CIN2 (GTPase-activating protein CIN2)
- CNM67 (Cnm67p)
- COY1 (CCAAT displacement transcription factor COY1)
- CRM1 (exportin CRM1)
- CSA1 (Csa1p)
- CTF19 (Ctf19p)
- DAD2 (Dad2p)
- DIA4 (putative serine--tRNA ligase DIA4)
- DID2 (Did2p)
- EBP2 (Ebp2p)
- ECM11 (Ecm11p)
- ERP5 (Erp5p)
- FKS1 (1,3-beta-D-glucan synthase)
- FRT1 (Frt1p)
- FRT2 (Frt2p)
- GIM4 (tubulin-binding prefolding complex subunit GIM4)
- GIS4 (Gis4p)
- GSC2 (1,3-beta-glucan synthase GSC2)
- GTA1 (Gta1p)
- GTB1 (Gtb1p)
- GYP5 (GTPase-activating protein GYP5)
- HDA2 (Hda2p)
- HMS2 (Hms2p)
- ISW1 (chromatin-remodeling ATPase ISW1)
- IVY1 (Ivy1p)
- KEL1 (Kel1p)
- KEL2 (Kel2p)
- KIN3 (serine/threonine protein kinase KIN3)
- KXD1 (Kxd1p)
- LGE1 (Lge1p)
- LHS1 (Hsp70 family chaperone LHS1)
- LNP1 (Lnp1p)
- MAM33 (Mam33p)
- MMR1 (Mmr1p)
- MPD2 (protein disulfide isomerase MPD2)
- MPS2 (Mps2p)
- NDC80 (kinetochore-associated Ndc80 complex subunit NDC80)
- NNF1 (MIND complex subunit NNF1)
- NNF2 (Nnf2p)
- NOP53 (Nop53p)
- NOT3 (CCR4-NOT core subunit NOT3)
- NTR2 (Ntr2p)
- PAC1 (Pac1p)
- PDS5 (sister chromatid cohesion factor PDS5)
- PGD1 (Pgd1p)
- PKC1 (protein kinase C)
- PRR2 (serine/threonine protein kinase PRR2)
- PSH1 (ubiquitin-protein ligase PSH1)
- PTK2 (protein kinase PTK2)
- RAD50 (MRX complex DNA-binding subunit)
- REC107 (Rec107p)
- RPT5 (proteasome regulatory particle base subunit RPT5)
- RPT6 (proteasome regulatory particle base subunit RPT6)
- RTG3 (Rtg3p)
- RXT2 (Rxt2p)
- SAP185 (Sap185p)
- SEN2 (tRNA splicing endonuclease subunit SEN2)
- SHE9 (She9p)
- SKM1 (putative serine/threonine protein kinase SKM1)
- SKN7 (kinase-regulated stress-responsive transcription factor SKN7)
- SMC5 (DNA repair ATPase SMC5)
- SNF7 (ESCRT-III subunit protein SNF7)
- SPC105 (kinetochore-microtubule binding complex subunit SPC105)
- SPC25 (kinetochore-associated Ndc80 complex subunit SPC25)
- SPC42 (Spc42p)
- SRN2 (ESCRT-I subunit protein SRN2)
- SRO77 (putative Rab GTPase-binding protein SRO77)
- SRS2 (DNA helicase SRS2)
- SSB2 (Hsp70 family ATPase SSB2)
- SSZ1 (ribosome-associated complex protein SSZ1)
- STB2 (Stb2p)
- STB6 (Stb6p)
- STE4 (G protein subunit beta)
- SWE1 (tyrosine protein kinase SWE1)
- TPK3 (cAMP-dependent protein kinase catalytic subunit TPK3)
- TSC11 (TORC2 complex subunit TSC11)
- TUP1 (chromatin-silencing transcriptional regulator TUP1)
- ULP1 (SUMO protease ULP1)
- VBA4 (Vba4p)
- VFA1 (Vfa1p)
- YGR130C (uncharacterized protein)
- YLR031W (uncharacterized protein)
- YPL216W (uncharacterized protein)
- YTA6 (putative AAA family ATPase YTA6)
- ZIP1 (Zip1p)
- ZUO1 (zuotin)
